6,7-Dimethyl-2-phenylquinoxaline
Homo sapiens, DSigDB

Evidence: Therapeutic Target Database

Inhibitor (4):
PDGFRB FLT3 PDGFRA KDR
